AP-1 adaptor complex
Caenorhabditis elegans, Gene Ontology annotations

A heterotetrameric AP-type membrane coat adaptor complex that consists of beta1, gamma, mu1 and sigma1 subunits and links clathrin to the membrane surface of a vesicle; vesicles with AP-1-containing coats are normally found primarily in the trans-Golgi network. In at least humans, the AP-1 complex can be heterogeneric due to the existence of multiple subunit isoforms encoded by different genes (gamma1 and gamma2, mu1A and mu1B, and sigma1A, sigma1B and sigma1C).

Identifier: GO:0030121
Synonyms: HA1; HA1 clathrin adaptor
Parent terms: is a clathrin adaptor complex; part of clathrin coat of trans-Golgi network vesicle
Aspect: cellular component
Evidence codes: IBA biological aspect of ancestor; IEA electronic annotation; ISS sequence or structural similarity; NAS non-traceable author statement

Genes annotated directly (3):
- apg-1 (AP-1 complex subunit gamma): part of, IEA; ISS; IBA
- aps-1 (AP complex subunit sigma): part of, IEA; ISS
- unc-101 (AP-1 complex subunit mu-1-I;MHD domain-containing protein): part of, NAS PMID:8288128; IBA

Genes annotated directly: part of, IBA (4):
- apm-1 (MHD domain-containing protein)
- Y45G5AM.9 (Aftiphilin clathrin-binding box domain-containing protein;Clathrin_bdg domain-containing protein;Transcription factor)
- unc-17 (Vesicular acetylcholine transporter unc-17)
- apb-1 (AP complex subunit beta)
